Organism: Homo sapiens
Source: Enrichr library Elsevier Pathway Collection
Set type: genes taking part in a curated pathway
Resource: http://www.transgene.ru/disease-pathways/

Genes (19):
- CCND2 (cyclin D2)
- HOXA10 (homeobox A10)
- HOXA5 (homeobox A5)
- HOXA9 (homeobox A9)
- HOXA@ (homeobox A cluster)
- LCK (LCK proto-oncogene, Src family tyrosine kinase)
- LDB1 (LIM domain binding 1)
- LMO1 (LIM domain only 1)
- LMO2 (LIM domain only 2)
- LYL1 (LYL1 basic helix-loop-helix family member)
- MYB (MYB proto-oncogene, transcription factor)
- NKX3-1 (NK3 homeobox 1)
- OLIG2 (oligodendrocyte transcription factor 2)
- TAL1 (TAL bHLH transcription factor 1, erythroid differentiation factor)
- TAL2 (TAL bHLH transcription factor 2)
- TCF12 (transcription factor 12)
- TCF3 (transcription factor 3)
- TLX1 (T cell leukemia homeobox 1)
- TLX3 (T cell leukemia homeobox 3)

Set: T-Cell Genetic Rearrangements in Acute Lymphoblastic Leukemia
